GO term: endothelial cell apoptotic process
Species: Mus musculus
Database: Gene Ontology annotations
Description: Any apoptotic process in an endothelial cell. An endothelial cell comprises the outermost layer or lining of anatomical structures and can be squamous or cuboidal.
Identifier: GO:0072577
Synonyms: apoptosis of endothelial cells; endothelial cell programmed cell death by apoptosis; killing of endothelial cells; programmed cell death of endothelial cells by apoptosis; programmed cell death, endothelial cells
Parent terms: is a apoptotic process
Aspect: biological process
Evidence codes: IDA direct assay; IEA electronic annotation; IMP mutant phenotype; ISO sequence orthology; ISS sequence or structural similarity

Genes annotated directly (6):
- Abcc1 (ATP-binding cassette, sub-family C member 1): acts upstream of or within, IMP PMID:16123331
- Abcg2 (ATP binding cassette subfamily G member 2 (Junior blood group)): acts upstream of or within, IMP PMID:20829509
- Bmpr2 (bone morphogenetic protein receptor type 2): involved in, IEA; ISO
- Col4a3 (collagen, type IV, alpha 3): acts upstream of or within positive effect, ISS; ISO
- Hipk1 (homeodomain interacting protein kinase 1): involved in, IEA; ISO
- Tnf (tumor necrosis factor): involved in, IDA PMID:26808574
